# GO0016338 calcium independent cell cell adhesion

Organism: Mus musculus
Source: miEAA, miRWalk GO mature

microRNAs (7):
mmu-let-7b-5p mmu-miR-124-3p mmu-miR-155-5p mmu-miR-15a-5p mmu-miR-16-5p mmu-miR-181a-5p mmu-miR-7b-5p
